TBX6 (T-box transcription factor 6)
Homo sapiens, DoRothEA, low-confidence levels D and E

Confidence scale: A (highest, curated) to E (lowest, predicted from motifs or co-expression)

Confidence E, positive mode of regulation (345):
ABCA7, ABHD17C, ABTB1, ACAP3, ACYP1, ADAMTS13, ADCK5, AGAP3, AKAP8L, ALS2CL, AMN, ANKRD13D, ANO8, AP1G2, APBA3, APOBEC3D, ARAP1, ARL6IP6, ATG16L2, ATP5IF1, ATPAF2, BAIAP2L2, BICD2, BNIPL, BRME1,
BTBD2, C14orf93, C15orf40, C1orf35, C1QTNF6, C20orf96, C21orf58, CA11, CAPN14, CARD14, CC2D1A, CCDC12, CCDC120, CCDC154, CCDC159, CCDC61, CCHCR1, CCNA2, CCS, CDH24, CDK10, CDK18, CELSR2, CENPP, CEP152,
CERS4, CLDN15, CLK3, CMTM1, CNOT3, COG7, COMTD1, COPS7B, CPT1B, CRACR2B, CREB3L4, CRELD1, CROCC, CTU1, CXXC1, D2HGDH, DCST2, DDX11, DEAF1, DGAT1, DGLUCY, DHRS1, DHX34, DIP2A, DNAJC4,
DNASE1, DNASE1L2, DQX1, DTX2, DUOX1, DVL2, DYNLT2B, EFNA3, EGFL8, EHMT2, ELMO3, EMC9, EML2, ENO3, EPHX3, FAM110A, FAM149B1, FAM167B, FAM193B, FANCE, FANCG, FASTKD1, FBF1, FBXO44, FBXO46,
FBXO48, FDXR, FGF17, FLRT1, GALE, GALNT2, GALT, GDPD3, GGA1, GOLGA6L9, GPR108, GPR137, GRK2, GRTP1, GSDMD, GTF3C5, H2AC8, H2BC5, HAP1, HAUS4, HAUS5, HCN3, HDAC10, HEXD, HINFP,
HOOK2, HSBP1L1, HSD11B1L, HSF4, IFT172, ING4, IRF3, IRF4, JMJD7-PLA2G4B, KAT2A, KATNAL2, KIFC2, KLC4, KLHL17, KMT5C, KPTN, KRT74, KRTCAP3, KSR1, KYAT1, LEAP2, LIG1, LIN7B, LLGL1, LLGL2,
LMNTD2, LMTK3, LPAR6, LPCAT4, LRRC23, LRRC37A2, LRRC45, LRSAM1, MAP2K2, MEN1, METTL21A, METTL25B, MIB2, MINK1, MISP3, MITD1, MKS1, MREG, MROH6, MVB12A, MYCBPAP, MYH7B, MYPOP, NAPSA, NEIL1,
NFRKB, NIT1, NTAN1, NUDT17, OCEL1, ODAD1, ODAD3, OPN1SW, OSBPL2, PAK4, PAN2, PARD6G, PARP10, PCED1A, PCGF1, PCP2, PCSK4, PEX6, PFKFB4, PGAP2, PIK3C2B, PIP5KL1, PLA2G4B, PLA2G6, PLCB3,
PLEKHG5, PLEKHH3, POLL, POLR1D, PPFIBP2, PPM1N, PPP1R13L, PPP1R3E, PPP2R3B, PPP2R5B, PRICKLE3, PRICKLE4, PROCA1, PROM2, PRPSAP1, PRR14, PSMC1, PSMC2, PSMD1, PSMD7, PSMG3, PTDSS2, PYROXD2, QRICH2, R3HDM2,
RAB24, RABGGTA, RAD52, RAD54B, RAD9A, RANBP10, RARG, RASSF7, RBCK1, RBM14, RBM3, RCCD1, RCE1, RECQL4, RECQL5, REEP4, RFNG, RGL2, RGS12, RGS14, RHPN1, RNASE10, RNF207, RNF208, RPUSD3,
RUSC1, SAFB, SAMD1, SAMD10, SCNN1D, SCRIB, SFI1, SGSM3, SH3GLB2, SH3YL1, SIGIRR, SIRT4, SLC23A3, SLC27A1, SLC35E2B, SLC37A4, SLC68A1, SLC9A3, SMG9, SPACDR, SPIRE2, SPOUT1, SRD5A1, SRRM3, SSBP1,
SSH3, STARD3, STK36, STX10, SYNGR1, SYTL1, TAFAZZIN, TBC1D24, TBC1D3B, TBCK, TBX19, TCIRG1, TECR, THAP3, TMCO6, TMEM107, TMEM143, TMEM42, TMEM63B, TMEM79, TMEM81, TMEM91, TNFRSF25, TONSL, TOP1MT,
TOP6BL, TPCN1, TPRA1, TRAPPC5, TRERF1, TRIM65, TRIM7, TRPV4, TSEN54, TSLIG3C, TSPAN10, TYSND1, UNC119, UNC45A, USF2, USP21, VARS2, VILL, VSIG10L, WDR27, WDR59, WDR6, WHRN, WRNIP1, XYLT2,
YPEL3, ZBTB25, ZFTRAF1, ZFYVE19, ZGLP1, ZMYND19, ZNF248, ZNF275, ZNF296, ZNF341, ZNF431, ZNF524, ZNF546, ZNF630, ZNF692, ZNF74, ZNF76, ZNF775, ZNF862, ZNF90
